UTP:glucose-1-phosphate uridylyltransferase activity
Caenorhabditis elegans, Gene Ontology annotations

Catalysis of the reaction: alpha-D-glucose 1-phosphate + UTP = diphosphate + UDP-D-glucose.

Identifier: GO:0003983
Parent terms: is a UTP-monosaccharide-1-phosphate uridylyltransferase activity
Aspect: molecular function
Evidence codes: IBA biological aspect of ancestor; IDA direct assay; IEA electronic annotation

Genes annotated directly (2):
- D1005.2 (UTP--glucose-1-phosphate uridylyltransferase): enables, IEA; IBA
- rml-1 (UTP--glucose-1-phosphate uridylyltransferase): enables, IDA PMID:22132858; IEA; IBA
